# group II metabotropic glutamate receptor activity

Organism: Gallus gallus
Source: Gene Ontology annotations
Aspect: molecular function
Evidence codes: IBA biological aspect of ancestor; IEA electronic annotation

A G protein-coupled receptor that is activated by trans-1-aminocyclopentane-1,3-dicarboxylic acid (t-ACPD) and inhibits adenylate cyclase activity.

Genes annotated directly (2):
- GRM3 (glutamate metabotropic receptor 3): enables, IBA; IEA
- GRM2 (glutamate metabotropic receptor 2): enables, IBA

Identifier: GO:0001641
Parent terms: is a adenylate cyclase inhibiting G protein-coupled glutamate receptor activity
